Set: Embryo Development Ending in Birth or Egg Hatching (GO:0009792)
Species: Homo sapiens
Database: Enrichr library GO Biological Process 2026
Set type: genes annotated to a Gene Ontology biological process
Resource: http://www.geneontology.org/

Genes (19):
BRCA1, CAMSAP3, CELF1, CELF4, CHD7, CRIPTO, FGFR1, FOXI1, MFRP, NR5A2, OSR2, PAX1, RAI2, RICTOR, SCEL, STOX2, TGFB2, UBR3, USP22
